Gene set: arthritis, juvenile rheumatoid; chronic childhood arthritis
Species: Homo sapiens
Database: Harmonizome dataset GAD Gene-Disease Associations
Description: disease cluster belonging to disease group immune (Genetic Association Database)
Set type: disease
Association: gene-disease associations curated from genetic association studies
Measurement: genetic association by data aggregation from genome-wide association and other genetic association studies

Genes (21):
PSMA6, HLA-DRB1, IL1RN, IL7R, TNF, CCR5, HLA-DPB1, AFF3, IL1B, IL2, HLA-DQB1, CD226, FAM177A1, MICA, LTA, MTHFR, ACE, IL21, IL10, CTLA4, PRORP
